Organism: Mus musculus
Source: MSigDB 2026.2.Mm, Mammalian Phenotype Ontology

Members (8):
Wnt3 Ptpn6 Wnt3a Shh Fgf10 Fgfr2 Grip1 Trp63

Gene list: MP_DECREASED_LIMB_NUMBER
a reduction in the number of the projecting paired appendages of an animal trunk, used in particular for movement and grasping
Exact source: MP:0000549
